# Protein of unknown function DUF3699

Organism: Homo sapiens
Source: Harmonizome dataset InterPro Predicted Protein Domain Annotations
Set type: protein domain
Association: protein-protein domain associations by sequence similarity to domain signatures
Measurement: association by computational motif search

Genes (9):
GARIN5A, TASOR2, GARIN1A, GARIN4, GARIN2, GARIN5B, GARIN1B, GARIN3, GARIN6

Link: https://www.ebi.ac.uk/interpro/entry/IPR022168
